GO term: positive regulation of interferon-alpha production
Species: Sus scrofa
Database: Gene Ontology annotations
Description: Any process that activates or increases the frequency, rate, or extent of interferon-alpha production.
Identifier: GO:0032727
Synonyms: up regulation of interferon-alpha production; up-regulation of interferon-alpha production; upregulation of interferon-alpha production
Parent terms: is a positive regulation of type I interferon production; is a regulation of interferon-alpha production
Regulates: positively regulates interferon-alpha production
Aspect: biological process
Evidence codes: IBA biological aspect of ancestor; IEA electronic annotation; ISS sequence or structural similarity

Genes annotated directly (6):
- IRF3 (interferon regulatory factor 3): involved in, IEA; ISS
- STAT1 (signal transducer and activator of transcription 1): involved in, ISS
- HSPD1 (heat shock protein family D (Hsp60) member 1): involved in, IBA; IEA
- NMB (neuromedin B): involved in, ISS
- RIGI (RNA sensor RIG-I): involved in, IEA; ISS
- TLR9 (toll like receptor 9): involved in, ISS; IEA

Genes annotated directly: involved in, IEA (15):
CHUK DDX3X DHX9 IFIH1 IRF5 MAVS MMP12 NMBR PTPN22 SETD2 TBK1 TLR3 TLR4 TLR7 TLR8
